Life stage: 266 min post first-cleavage Ce
Species: Caenorhabditis elegans
Database: WormBase development annotations
Description: The time period encompassing the 266th minute post first cleavage at 20 Centigrade with respect to Sulston's lineage tree.
Identifier: WBls:0000377
Parent terms: is a occurrent; is a C. elegans life stage occurring during gastrulation; part of gastrulating embryo Ce

Genes expressed at this stage: WBPaper00040986 (82):
ceh-16, F16B12.6, attf-4, cdc-5L, sup-37, F21D5.9, pros-1, nfyb-1, hlh-26, alr-1, nhr-171, mnm-2, moe-3, ceh-21, glp-1, elt-6, saeg-2, ges-1, B0310.2, nhr-25, mab-5, tbx-8, unc-130, hlh-16, lin-26,
madf-10, egl-5, nhr-23, tlp-1, ceh-36, cep-1, tbx-35, C50F7.5, nhr-49, nhr-68, pal-1, gadr-1, die-1, sdz-28, ceh-6, eor-1, lsy-27, ama-1, swsn-7, ceh-32, rbm-26, sma-9, nhr-2, lin-39, nhr-67,
ceh-43, egl-27, myrf-2, hnd-1, R144.3, eef-1A.1, rad-54.L2, dpl-1, dsl-1, pgp-3, fkh-4, zip-8, dhhc-10, C25D7.10, ceh-41, lin-11, elt-1, vab-7, mir-57, lin-32, tbx-9, hlh-3, cnd-1, nhr-69, T22C8.3,
tbx-11, nhr-79, mep-1, pbrm-1, dpy-31, tps-2, pha-4
